Phenotype: Hemihypotrophy of lower limb
Species: Homo sapiens
Database: Human Phenotype Ontology gene annotations
Description: Shortening of a leg affecting only one side.
Identifier: HP:0200053
Synonyms: Asymmetric leg shortening; Asymmetric lower limb shortness
Parent terms: is a Hemiatrophy

Genes with this phenotype in their diseases (4):
- PSMD12 (proteasome 26S subunit, non-ATPase 12): 17q24.2 microdeletion syndrome (ORPHA:529962, occasional)
- ZNF699 (zinc finger protein 699): DEGCAGS syndrome (OMIM:619488, 1/13)
- BPTF (bromodomain PHD finger transcription factor): 17q24.2 microdeletion syndrome (ORPHA:529962, occasional)
- EFNB1 (ephrin B1): craniofrontonasal syndrome (OMIM:304110)
